Organism: Sus scrofa
Source: Gene Ontology annotations
Aspect: biological process
Evidence codes: IEA electronic annotation

Genes annotated directly (2):
- PDGFB (platelet derived growth factor subunit B): involved in, IEA
- PDGFRB (platelet derived growth factor receptor beta): involved in, IEA

GO term: positive regulation of metanephric mesenchymal cell migration by platelet-derived growth factor receptor-beta signaling pathway
Any process that increases the frequency, rate or extent of metanephric mesenchymal cell migration resulting from the platelet-derived growth factor receptor-beta signaling pathway.
Identifier: GO:0035793
Synonyms: positive regulation of metanephric mesenchymal cell migration by betaPDGF receptor signaling pathway; positive regulation of metanephric mesenchymal cell migration by PDGF receptor-beta signaling pathway; positive regulation of metanephric mesenchymal cell migration by PDGFR-beta signaling pathway; positive regulation of metanephric mesenchymal cell migration by platelet-derived growth factor receptor-beta signalling pathway
Parent terms: is a regulation of metanephric mesenchymal cell migration by platelet-derived growth factor receptor-beta signaling pathway; is a positive regulation of metanephric mesenchymal cell migration
